Organism: Xenopus laevis
Source: Gene Ontology annotations
Aspect: cellular component
Further genes annotated only to more specific terms: 419
Evidence codes: IEA electronic annotation

Genes annotated directly: part of, IEA (5):
psmb8.L, eef1e1.L, cct8.L, dars1.L, dars1.S

GO term: intracellular protein-containing complex
A protein-containing complex located intracellularly.
Identifier: GO:0140535
Parent terms: is a protein-containing complex
Child terms with annotated genes: ubiquitin ligase complex (106); proteasome complex (55); proteasome core complex (30); cAMP-dependent protein kinase complex (8); CAAX-protein geranylgeranyltransferase complex (2); protein kinase CK2 complex (1); aminoacyl-tRNA synthetase multienzyme complex (11); proteasome core complex, alpha-subunit complex (13); TRAPP complex (8); CCR4-NOT complex (17); CCR4-NOT core complex (5); beta-catenin destruction complex (2); RNA polymerase complex (60); glutamyl-tRNA(Gln) amidotransferase complex (3); BLOC complex (7); protein acetyltransferase complex (57); guanyl-nucleotide exchange factor complex (15); ribonuclease H2 complex (3); elongator holoenzyme complex (4); RNA cap binding complex (4); TOR complex (5); DNA polymerase complex (12); DBIRD complex (1); methionine adenosyltransferase complex (1); nonhomologous end joining complex (2); CRD-mediated mRNA stability complex (1); tRNA-splicing ligase complex (6); cytosolic [4Fe-4S] assembly targeting complex (4); ciliary transition fiber (3); BORC complex (2); protein folding chaperone complex (8); centriolar subdistal appendage (1); endonuclease complex (22)
